# memory T cell extravasation (GO:0035683)

Organism: Mus musculus
Source: miEAA, GO Annotations indirect mature

microRNAs (3):
- mmu-miR-223-3p
- mmu-miR-342-3p
- mmu-miR-377-3p
